Plasmacytoid Dendritic cell(pDC) Kidney Mouse
Mus musculus, Enrichr library CellMarker 2024

Set type: marker genes of a cell type
Resource: http://bio-bigdata.hrbmu.edu.cn/CellMarker/

Genes (9):
- Klk1 (kallikrein 1)
- Irf8 (interferon regulatory factor 8)
- Cox6a2 (cytochrome c oxidase subunit 6A2)
- LGALS13
- Tlr7 (toll-like receptor 7)
- Gsr (glutathione reductase)
- Ly6d (lymphocyte antigen 6 family member D)
- Ptprc (protein tyrosine phosphatase receptor type C)
- Rnase6 (ribonuclease, RNase A family, 6)
